Organism: Homo sapiens
Source: Enrichr library BioPlex 2017
Set type: proteins that physically interact with the named protein or belong to its complex
Resource: http://bioplex.hms.harvard.edu/

Genes (18):
- CA14 (carbonic anhydrase 14)
- COG6 (component of oligomeric golgi complex 6)
- DSN1 (DSN1 component of MIS12 kinetochore complex)
- DTNBP1 (dystrobrevin binding protein 1)
- EDNRB (endothelin receptor type B)
- EPHA1 (EPH receptor A1)
- ERP29 (endoplasmic reticulum protein 29)
- EXOC1 (exocyst complex component 1)
- EXOC3 (exocyst complex component 3)
- EXOC6 (exocyst complex component 6)
- EXOC8 (exocyst complex component 8)
- IL1R2 (interleukin 1 receptor type 2)
- NPY2R (neuropeptide Y receptor Y2)
- OPRM1 (opioid receptor mu 1)
- PNKD (PNKD metallo-beta-lactamase domain containing)
- SCN2B (sodium voltage-gated channel beta subunit 2)
- SETDB1 (SET domain bifurcated histone lysine methyltransferase 1)
- STX11 (syntaxin 11)

Gene list: EXOC5
